GO term: mRNA 5'-triphosphate monophosphatase activity
Species: Drosophila melanogaster
Database: Gene Ontology annotations
Description: A 5'-end triphospho-[mRNA] + H2O = a 5'-end diphospho-[mRNA] + H+ + phosphate.
Identifier: GO:0140818
Synonyms: mRNA 5'-phosphatase activity
Parent terms: is a polynucleotide 5'-phosphatase activity; is a pyrophosphatase activity; is a catalytic activity, acting on RNA
Aspect: molecular function
Evidence codes: IEA electronic annotation

Genes annotated directly (1):
- mRNA-cap (mRNA-capping-enzyme): enables, IEA
